GO term: L-leucine binding
Species: Bos taurus
Database: Gene Ontology annotations
Description: Binding to L-leucine, 2-amino-4-methylpentanoic acid.
Identifier: GO:0070728
Parent terms: is a amino acid binding; is a carboxylic acid binding; is a cation binding
Aspect: molecular function
Evidence codes: IBA biological aspect of ancestor; IEA electronic annotation; ISS sequence or structural similarity

Genes annotated directly (3):
- UBR1 (ubiquitin protein ligase E3 component n-recognin 1): enables, IEA
- SESN2 (sestrin 2): enables, ISS; IBA
- SESN3 (sestrin 3): enables, IBA
